protein-arginine omega-N symmetric methyltransferase activity
Candida albicans SC5314, Gene Ontology annotations

Catalysis of the addition of a second methyl group to methylated peptidyl-arginine. Methylation is on the terminal nitrogen (omega nitrogen) residue that is not already methylated, resulting in symmetrical peptidyl-N(omega),N'(omega)-dimethyled arginine residues.

Identifier: GO:0035243
Synonyms: protein arginine omega-N symmetric methylase activity; protein arginine omega-N symmetric methyltransferase activity
Parent terms: is a protein-arginine N-methyltransferase activity
Aspect: molecular function
Evidence codes: IBA biological aspect of ancestor

Genes annotated directly (2):
- CAALFM_C109570WA (uncharacterized protein): enables, IBA
- CAALFM_CR07200WA (uncharacterized protein): enables, IBA
